Organism: Homo sapiens
Source: Orphanet rare diseases and associated genes

Associated genes (2):
- BMP6 (bone morphogenetic protein 6): disease-causing germline mutation(s), PMID:28335084
- HFE (homeostatic iron regulator): disease-causing germline mutation(s), PMID:20301613

Disease: Symptomatic form of HFE-related hemochromatosis
A rare form of hemochromatosis characterized by inappropriately regulated intestinal iron absorption which leads to excessive iron storage in various organs and manifests with a wide range of signs and symptoms, including abdominal pain, weakness, lethargy, weight loss, elevated serum aminotransferase levels, increase in skin pigmentation, and/or arthropathy in the metacarpophalangeal joints. Other commonly associated manifestations include hepatomegaly, cirrhosis, liver fibrosis, hepatocellular carcinoma, restrictive cardiomyopathy and/or diabetes mellitus.
Identifier: ORPHA:465508
Parent terms: is a Rare hereditary hemochromatosis
